Organism: Drosophila melanogaster
Source: FlyBase phenotype annotations (phenotypic class, or the anatomical structure affected)
Aspect: phenotypic class

Genes whose perturbation gives this phenotype (4):
- Dhps (Deoxyhypusine synthase): Dhps<DG05802> PMID:33852845
- uex (unextended): uex<T626NRR> (recessive) PMID:33242000
- TER94 (Transitional endoplasmic reticulum 94): TER94<A436S.sfGFP> (adult stage) PMID:34160014; TER94<P134L.sfGFP> (adult stage) PMID:34160014
- dod (dodo): dod<EY03779> (adult stage) PMID:34525372

Further genes annotated to more specific terms (7):
w Mettl14 brp 14-3-3zeta CG7857 CG3164 CG17646

Phenotype: abnormal short-term memory
Phenotype that is any abnormality in short-term memory (GO:0007614). 'short-term memory' is defined as: 'The memory process that deals with the storage, retrieval and modification of information received a short time (up to about 30 minutes) ago. This type of memory is typically dependent on direct, transient effects of second messenger activation.'
Identifier: FBcv:0007501
Parent terms: is a abnormal memory
Child terms with annotated genes: decreased efficacy of short-term memory (7)
